Relations of Homo sapiens XPO5 in MSigDB transcription factor motif sets, through Pathway Commons

XPO5 has its expression controlled by ELK1; ETS2; GABPA; GABPB2; GFI1; GTF3A; MTF1; MYB; MYC; NRF1; SP1; TCF3; TFDP1.